Organism: Homo sapiens
Source: ChEA3 tissue library, lymphatic
Content: genes co-expressed with the factor in samples of this tissue

Co-expressed genes (300):
AC009133.22, IGFN1, CLEC11A, DLX1, AOX1, CHPF, PHLDA2, GPC1, TWIST1, TUBB3, UCN2, GPR39, SNAP25, ECM1, LGALS3BP, FOXE3, VGF, PKD1, BMP1, TRNP1, SLC20A1, TIMP1, ELOVL3, PCDHGA12, IRX5,
CDKN2A, SLC45A2, CPA4, NPTX2, FN1, ALX1, FOXL1, ITGA5, SRPX2, WNT5B, SHC1, RTN4RL1, MT2A, WNT5A, ZNF560, PLOD2, KIAA1755, ICAM5, C1orf122, CTSB, THY1, FZD2, HOXC8, IL36R, ARSI,
COLGALT1, NIBAN2, EVA1B, BTG4, COL25A1, TMEM179, PCDHGC5, TMEM59L, LOXL2, FOXD1, RP11-22C8.1, SEZ6L2, FKBP10, PTGES, RGMB, RP11-66N11.6, PFN2, NEFH, TFAP2A, FBN2, AC009237.17, AC009238.7, SYDE1, CGB8, SATB2,
PCOLCE, TNFRSF12A, GBX1, MINPP1, RP5-1121H13.1, GCK, GPR62, MEIS3P1, HOXC5, F3, GLB1L, AC234582.2, PLIN3, NT5DC2, NLGN2, COL5A2, CGB7, TUSC3, AC004870.5, LAMA1, ARL9, EXTL2, KRTAP2-3, MRC2, DLX2,
KIF7, UBTD1, RP11-566K11.2, TAF7L, ARF4, PPP1R12BP1, COL7A1, CERCAM, SMIM45, CTB-60B18.22, CTD-2278I10.6, CDKN2B, SPX, EVC, MAGED1, CTD-3162L10.5, COL1A2, ITGA3, QPRT, TEX15, TENT5D, C1orf53, SIGMAR1, CH17-472G23.1, ITGB5,
COL1A1, FBLL1, YAP1P1, SCARF2, MEIS3P2, OMP, RP11-529A4.4, BSG, PLEKHA4, SOX12, NR2F6, MARVELD1, ANGPTL4, MTCL3, ANKRD36P1, GLIS1, MESP2, CYTL1, SPON2, GPRIN1, IRAK1, SLC10A4, BIN1, EIF4G1, SERPINE1,
IGFBP2, NXF3, CGB1, CCR10, SPATS2L, FAM234A, IGFBP4, QPCT, RP11-359E7.3, RP11-80H5.5, IER5L, NETO2, RP11-501C14.7, RIN1, IPO4, FAM53A, MAST2, RP1-186E20.1, NLRP10, ZNF703, ARMCX2, ATAD3A, NRSN2, SYPL2, IRX3,
RP11-579D7.8, PLD3, GPSM1, CBARP, CTB-60B18.10, STRA6, GBA1, NRCAM, P3H3, CAD, KRTAP1-5, DCBLD2, RP11-440D17.6, ENTREP3, CAVIN3, KLF17, NICOL1, NCLN, MEIS3, SDF4, CNP, MTND6P3, HMGA2, BRME1, CHPF2,
RP11-478C6.5, RP11-270L13.1, NKX2-6, CTB-60B18.6, SERPINH1, MMP14, FKBP14, SLC6A15, TNFRSF1A, CAPN2, HTR7, AGPAT1, SLC25A6P1, TPBG, LRRC73, GGT5, EMILIN1, ANKH, IFI6, HSPA8P6, RP11-67P15.1, C9orf50, NR2F1, SLC16A8, POPDC3,
ZNF768, GGTLC4P, IMPDH2, EIF5A, CKAP4, RPSAP27, PLPPR2, GPX8, SLC20A2, FIBCD1, TMEM198, AAMP, IL17RC, SEC61A1, NACC1, GALNT5, PHLDA3, HRH1, AC009299.5, LMNA, CD63, ACTN1, EVA1A, A4GNT, LY6E,
LTBP3, TRIP6, NUMBL, FGFR1, F8A2, POGLUT3, RP11-1085N6.1, MYO19, SPESP1, PDLIM4, TUBB2A, CCN2, PEG10, RAB34, PCDHGC3, EN2, LTBR, LINC02693, TAF13, ABCB6, STX1A, TGFBR3L, INHBE, NCKAP5L, RRBP1,
IKBIP, FERD3L, SLC9A1, LTBP1, PGP, TBL2, RPL7P55, GPR37, ADAMTS13, FGF5, TLCD1, AC002310.11, F8A3, SEMA3C, GSTT2B, BEX1, TUBB4B, WNT4, PTX4, KRT8P14, TIMP2, PKDCC, SLC52A2, OASL, RTN4

Transcription factor: FOXL2 (forkhead box L2)
